# Nucleotide metabolism

Organism: Homo sapiens
Source: Human Protein Atlas

Genes (25):
- ADA (adenosine deaminase)
- AK9 (adenylate kinase 9)
- AMPD1 (adenosine monophosphate deaminase 1)
- AMPD2 (adenosine monophosphate deaminase 2)
- AMPD3 (adenosine monophosphate deaminase 3)
- ASMTL (acetylserotonin O-methyltransferase like)
- DNPH1 (2'-deoxynucleoside 5'-phosphate N-hydrolase 1)
- DUT (deoxyuridine triphosphatase)
- ITPA (inosine triphosphatase)
- MAPDA (N6-Methyl-AMP deaminase)
- NME1 (NME/NM23 nucleoside diphosphate kinase 1)
- NME2 (NME/NM23 nucleoside diphosphate kinase 2)
- NME3 (NME/NM23 nucleoside diphosphate kinase 3)
- NME4 (NME/NM23 nucleoside diphosphate kinase 4)
- NME6 (NME/NM23 nucleoside diphosphate kinase 6)
- NT5C (5', 3'-nucleotidase, cytosolic)
- NT5C1A (5'-nucleotidase, cytosolic IA)
- NT5C1B (5'-nucleotidase, cytosolic IB)
- NT5C2 (5'-nucleotidase, cytosolic II)
- NT5C3A (5'-nucleotidase, cytosolic IIIA)
- NT5C3B (5'-nucleotidase, cytosolic IIIB)
- NT5M (5',3'-nucleotidase, mitochondrial)
- NUDT16 (nudix hydrolase 16)
- NUDT18 (nudix hydrolase 18)
- PUDP (pseudouridine 5'-phosphatase)
